alpha9-beta1 integrin-ADAM8 complex (GO:0071133)
Mus musculus, miEAA, GO Annotations indirect mature

microRNAs (8):
mmu-miR-677-5p, mmu-miR-152-3p, mmu-miR-1960, mmu-miR-329-3p, mmu-miR-1894-5p, mmu-miR-362-3p, mmu-miR-148a-3p, mmu-miR-148b-3p
